Organism: Mus musculus
Source: miEAA, GO Annotations indirect mature

microRNAs (36):
- mmu-miR-5127
- mmu-miR-294-3p
- mmu-miR-129-1-3p
- mmu-miR-291a-5p
- mmu-miR-669m-3p
- mmu-miR-297b-3p
- mmu-miR-466g
- mmu-miR-3064-5p
- mmu-miR-3473d
- mmu-miR-1896
- mmu-miR-466n-3p
- mmu-miR-466a-3p
- mmu-miR-3085-3p
- mmu-miR-129-2-3p
- mmu-miR-467f
- mmu-miR-291a-3p
- mmu-miR-509-5p
- mmu-miR-467g
- mmu-miR-5125
- mmu-miR-291b-5p
- mmu-miR-466e-3p
- mmu-miR-717
- mmu-miR-295-3p
- mmu-miR-3110-5p
- mmu-miR-466l-3p
- mmu-miR-150-5p
- mmu-miR-302b-3p
- mmu-miR-3097-3p
- mmu-miR-541-5p
- mmu-miR-466d-3p
- mmu-miR-105
- mmu-miR-674-5p
- mmu-miR-302d-3p
- mmu-miR-664-3p
- mmu-miR-126a-5p
- mmu-miR-302a-3p

microRNA set: thiamine pyrophosphate binding (GO:0030976)
